GO term: RNA repair
Species: Dictyostelium discoideum
Database: Gene Ontology annotations
Description: Any process that results in the repair of damaged RNA.
Identifier: GO:0042245
Parent terms: is a RNA metabolic process
Aspect: biological process
Evidence codes: IDA direct assay

Genes annotated directly (2):
- DDB_G0275625 (hypothetical protein): involved in, IDA PMID:21307182
- DDB_G0279743 (hypothetical protein): involved in, IDA PMID:21307182
